Compound: Ethyl gentisate
Species: Homo sapiens
Database: Probes & Drugs

Targets (6):
- CA1 (carbonic anhydrase 1): biochemical pActivity 6.15
- CA12 (carbonic anhydrase 12): biochemical pActivity 6.12
- CA14 (carbonic anhydrase 14): biochemical pActivity 6.11
- CA2 (carbonic anhydrase 2): biochemical pActivity 6.16
- CA7 (carbonic anhydrase 7): biochemical pActivity 6.08
- CA9 (carbonic anhydrase 9): biochemical pActivity 6.07
